thrashing increased
Caenorhabditis elegans, WormBase phenotype annotations

The number of body thrashes within an aqueous environment in a given period of time is increased, compared with control worms.

Identifier: WBPhenotype:0001481
Parent terms: is a swimming variant

Genes whose perturbation gives this phenotype (9):
- age-2: (allele) WBPaper00003496
- daf-18 (Phosphatidylinositol 3,4,5-trisphosphate 3-phosphatase and dual-specificity protein phosphatase daf-18): (allele) WBPaper00061952
- dhhc-1 (Palmitoyltransferase): (RNAi) WBPaper00045834
- dhhc-10 (Palmitoyltransferase): (RNAi) WBPaper00045834
- dhhc-14 (Palmitoyltransferase): (allele) WBPaper00045834
- him-4 (EGF-like domain-containing protein;Ig-like domain-containing protein): (allele) WBPaper00059626
- ppt-1 (Palmitoyl-protein thioesterase 1): (allele) WBPaper00045834
- snf-1 (Sodium: Neurotransmitter symporter Family): (RNAi) WBPaper00024600
- unc-22 (Twitchin;non-specific serine/threonine protein kinase): (allele) WBPaper00046636
